microRNA set: prenyltransferase activity (GO:0004659)
Species: Homo sapiens
Database: miEAA, GO Annotations indirect mature

microRNAs (105):
- hsa-let-7a-5p
- hsa-let-7b-5p
- hsa-miR-103a-3p
- hsa-miR-105-5p
- hsa-miR-106b-5p
- hsa-miR-107
- hsa-miR-1228-3p
- hsa-miR-124-3p
- hsa-miR-1277-5p
- hsa-miR-128-3p
- hsa-miR-1281
- hsa-miR-1283
- hsa-miR-1297
- hsa-miR-130a-3p
- hsa-miR-130b-3p
- hsa-miR-1343-3p
- hsa-miR-142-3p
- hsa-miR-144-3p
- hsa-miR-148b-3p
- hsa-miR-16-2-3p
- hsa-miR-186-5p
- hsa-miR-192-5p
- hsa-miR-195-3p
- hsa-miR-197-3p
- hsa-miR-1976
- hsa-miR-19a-3p
- hsa-miR-19b-3p
- hsa-miR-205-3p
- hsa-miR-2115-3p
- hsa-miR-216a-3p
- hsa-miR-222-3p
- hsa-miR-2276-3p
- hsa-miR-23a-5p
- hsa-miR-23b-5p
- hsa-miR-26a-5p
- hsa-miR-26b-5p
- hsa-miR-27a-3p
- hsa-miR-27b-3p
- hsa-miR-29b-3p
- hsa-miR-301a-3p
- hsa-miR-301b-3p
- hsa-miR-31-3p
- hsa-miR-32-5p
- hsa-miR-320a-3p
- hsa-miR-33a-3p
- hsa-miR-34b-3p
- hsa-miR-3609
- hsa-miR-3617-5p
- hsa-miR-3666
- hsa-miR-3680-5p
- hsa-miR-3681-3p
- hsa-miR-3682-3p
- hsa-miR-369-3p
- hsa-miR-374a-5p
- hsa-miR-374b-5p
- hsa-miR-375-3p
- hsa-miR-377-3p
- hsa-miR-4279
- hsa-miR-4295
- hsa-miR-4465
- hsa-miR-4485-5p
- hsa-miR-4490
- hsa-miR-454-3p
- hsa-miR-4639-3p
- hsa-miR-4705
- hsa-miR-4722-3p
- hsa-miR-484
- hsa-miR-490-3p
- hsa-miR-504-3p
- hsa-miR-513c-5p
- hsa-miR-514b-5p
- hsa-miR-518a-5p
- hsa-miR-527
- hsa-miR-548ah-5p
- hsa-miR-548az-5p
- hsa-miR-548n
- hsa-miR-548t-5p
- hsa-miR-552-5p
- hsa-miR-5692b
- hsa-miR-5692c
- hsa-miR-5697
- hsa-miR-580-3p
- hsa-miR-603
- hsa-miR-641
- hsa-miR-649
- hsa-miR-651-3p
- hsa-miR-660-3p
- hsa-miR-6727-3p
- hsa-miR-6742-3p
- hsa-miR-6747-3p
- hsa-miR-6783-3p
- hsa-miR-6791-3p
- hsa-miR-6794-3p
- hsa-miR-6827-5p
- hsa-miR-6829-3p
- hsa-miR-6852-5p
- hsa-miR-769-5p
- hsa-miR-7853-5p
- hsa-miR-8064
- hsa-miR-8485
- hsa-miR-877-3p
- hsa-miR-93-5p
- hsa-miR-939-3p
- hsa-miR-98-5p
- hsa-miR-99a-5p
